MAP kinase kinase kinase activity
Danio rerio, Gene Ontology annotations

Catalysis of the phosphorylation and activation of a MAP kinase kinase; each MAP kinase kinase can be phosphorylated by any of several MAP kinase kinase kinases.

Identifier: GO:0004709
Synonyms: MAPK/ERK kinase kinase activity; MEKK activity
Parent terms: is a protein serine/threonine kinase activity
Child terms with annotated genes: JUN kinase kinase kinase activity (4)
Aspect: molecular function
Evidence codes: IBA biological aspect of ancestor; IDA direct assay; IEA electronic annotation

Genes annotated directly (5):
- map3k7 (mitogen-activated protein kinase kinase kinase 7): enables, IEA; IBA
- gdnfa (glial cell derived neurotrophic factor a): enables, IDA PMID:28467503
- map3k5 (mitogen-activated protein kinase kinase kinase 5): enables, IEA; IBA
- gfra1a (gdnf family receptor alpha 1a): enables, IDA PMID:28467503
- si:ch211-1i11.3 (si:ch211-1i11.3): enables, IEA; IBA

Genes annotated directly: enables, IEA (10):
- map3k9 (mitogen-activated protein kinase kinase kinase 9)
- map3k14a (mitogen-activated protein kinase kinase kinase 14a)
- map3k21 (mitogen-activated protein kinase kinase kinase 21)
- map3k1 (mitogen-activated protein kinase kinase kinase 1, E3 ubiquitin protein ligase)
- map3k13 (mitogen-activated protein kinase kinase kinase 13)
- map3k15 (mitogen-activated protein kinase kinase kinase 15)
- map3k4 (mitogen-activated protein kinase kinase kinase 4)
- map3k10 (mitogen-activated protein kinase kinase kinase 10)
- map3k22 (mitogen-activated protein kinase kinase kinase 22)
- map3k12 (mitogen-activated protein kinase kinase kinase 12)

Genes annotated directly: enables, IBA (4):
map3k20a, raf1b, braf, raf1a

Further genes annotated to more specific terms (1):
- ripk3 (receptor-interacting serine-threonine kinase 3)
